Organism: Homo sapiens
Source: Harmonizome dataset HMDB Metabolites of Enzymes
Set type: metabolite
Association: protein-metabolite associations by manual literature curation
Measurement: association by literature curation

Genes (80):
- ACAP1 (ArfGAP with coiled-coil, ankyrin repeat and PH domains 1)
- ASAP1 (ArfGAP with SH3 domain, ankyrin repeat and PH domain 1)
- ATP10A (ATPase phospholipid transporting 10A (putative))
- ATP10B (ATPase phospholipid transporting 10B (putative))
- ATP10D (ATPase phospholipid transporting 10D (putative))
- ATP11A (ATPase phospholipid transporting 11A)
- ATP11B (ATPase phospholipid transporting 11B (putative))
- ATP11C (ATPase phospholipid transporting 11C (ATP11C blood group))
- ATP8A1 (ATPase phospholipid transporting 8A1)
- ATP8A2 (ATPase phospholipid transporting 8A2)
- ATP8B1 (ATPase phospholipid transporting 8B1)
- ATP8B2 (ATPase phospholipid transporting 8B2)
- ATP8B3 (ATPase phospholipid transporting 8B3)
- ATP8B4 (ATPase phospholipid transporting 8B4 (putative))
- ATP9A (ATPase phospholipid transporting 9A)
- CAVIN2 (caveolae associated protein 2)
- INPP5D (inositol polyphosphate-5-phosphatase D)
- INPPL1 (inositol polyphosphate phosphatase like 1)
- PIGA (phosphatidylinositol glycan anchor biosynthesis class A)
- PIGB (phosphatidylinositol glycan anchor biosynthesis class B)
- PIGC (phosphatidylinositol glycan anchor biosynthesis class C)
- PIGF (phosphatidylinositol glycan anchor biosynthesis class F)
- PIGG (phosphatidylinositol glycan anchor biosynthesis class G (EMM blood group))
- PIGH (phosphatidylinositol glycan anchor biosynthesis class H)
- PIGL (phosphatidylinositol glycan anchor biosynthesis class L)
- PIGM (phosphatidylinositol glycan anchor biosynthesis class M)
- PIGN (phosphatidylinositol glycan anchor biosynthesis class N)
- PIGO (phosphatidylinositol glycan anchor biosynthesis class O)
- PIGQ (phosphatidylinositol glycan anchor biosynthesis class Q)
- PIGS (phosphatidylinositol glycan anchor biosynthesis class S)
- PIGT (phosphatidylinositol glycan anchor biosynthesis class T)
- PIGU (phosphatidylinositol glycan anchor biosynthesis class U)
- PIGV (phosphatidylinositol glycan anchor biosynthesis class V)
- PIGW (phosphatidylinositol glycan anchor biosynthesis class W)
- PIGX (phosphatidylinositol glycan anchor biosynthesis class X)
- PIGY (phosphatidylinositol glycan anchor biosynthesis class Y)
- PIGZ (phosphatidylinositol glycan anchor biosynthesis class Z (Gwada blood group))
- PIK3C3 (phosphatidylinositol 3-kinase catalytic subunit type 3)
- PIK3CA (phosphatidylinositol-4,5-bisphosphate 3-kinase catalytic subunit alpha)
- PIK3CB (phosphatidylinositol-4,5-bisphosphate 3-kinase catalytic subunit beta)
- PIK3CD (phosphatidylinositol-4,5-bisphosphate 3-kinase catalytic subunit delta)
- PIK3CG (phosphatidylinositol-4,5-bisphosphate 3-kinase catalytic subunit gamma)
- PIP4P1 (phosphatidylinositol-4,5-bisphosphate 4-phosphatase 1)
- PIP4P2 (phosphatidylinositol-4,5-bisphosphate 4-phosphatase 2)
- PISD (phosphatidylserine decarboxylase)
- PITPNA (phosphatidylinositol transfer protein alpha)
- PITPNB (phosphatidylinositol transfer protein beta)
- PITPNC1 (phosphatidylinositol transfer protein cytoplasmic 1)
- PITPNM1 (phosphatidylinositol transfer protein membrane associated 1)
- PITPNM2 (phosphatidylinositol transfer protein membrane associated 2)
- PITPNM3 (PITPNM family member 3)
- PLA1A (phospholipase A1 member A)
- PLCB1 (phospholipase C beta 1)
- PLCB2 (phospholipase C beta 2)
- PLCB3 (phospholipase C beta 3)
- PLCB4 (phospholipase C beta 4)
- PLCD1 (phospholipase C delta 1)
- PLCD3 (phospholipase C delta 3)
- PLCD4 (phospholipase C delta 4)
- PLCE1 (phospholipase C epsilon 1)
- PLCG1 (phospholipase C gamma 1)
- PLCG2 (phospholipase C gamma 2)
- PLCH1 (phospholipase C eta 1)
- PLCH2 (phospholipase C eta 2)
- PLCXD1 (phosphatidylinositol specific phospholipase C X domain containing 1)
- PLCXD2 (phosphatidylinositol specific phospholipase C X domain containing 2)
- PLCXD3 (phosphatidylinositol specific phospholipase C X domain containing 3)
- PLCZ1 (phospholipase C zeta 1)
- PLEKHA8 (pleckstrin homology domain containing A8)
- PLSCR1 (phospholipid scramblase 1)
- PLSCR2 (phospholipid scramblase 2)
- PLSCR3 (phospholipid scramblase 3)
- PLSCR4 (phospholipid scramblase 4)
- PLSCR5 (phospholipid scramblase family member 5)
- PLTP (phospholipid transfer protein)
- PREX1 (phosphatidylinositol-3,4,5-trisphosphate dependent Rac exchange factor 1)
- PTDSS1 (phosphatidylserine synthase 1)
- PTDSS2 (phosphatidylserine synthase 2)
- PTEN (phosphatase and tensin homolog)
- TPTE2 (transmembrane phosphoinositide 3-phosphatase and tensin homolog 2)

Gene list: PIP2(16:2(9Z,12Z)/18:0)
Link: http://www.hmdb.ca/metabolites/HMDB10057
